# CCL16

Organism: Homo sapiens
Source: miEAA, miRTarBase mature

microRNAs (62):
hsa-miR-1265, hsa-miR-4659b-3p, hsa-miR-766-3p, hsa-miR-4753-3p, hsa-miR-592, hsa-miR-6833-3p, hsa-miR-1236-3p, hsa-miR-6849-3p, hsa-miR-6720-5p, hsa-miR-6079, hsa-miR-6770-5p, hsa-miR-4269, hsa-miR-4797-5p, hsa-miR-4711-3p, hsa-miR-942-5p, hsa-miR-4768-5p, hsa-miR-6715b-5p, hsa-miR-4533, hsa-miR-7110-3p, hsa-miR-6512-3p, hsa-miR-24-3p, hsa-miR-4659a-3p, hsa-miR-548ao-3p, hsa-miR-6817-3p, hsa-miR-6515-3p,
hsa-miR-5010-3p, hsa-miR-4778-3p, hsa-miR-1228-3p, hsa-miR-1277-5p, hsa-miR-4284, hsa-miR-5703, hsa-miR-4514, hsa-miR-4434, hsa-miR-6165, hsa-miR-6818-3p, hsa-miR-1262, hsa-miR-3667-5p, hsa-miR-3976, hsa-miR-7850-5p, hsa-miR-3202, hsa-miR-454-5p, hsa-miR-6776-5p, hsa-miR-4692, hsa-miR-4764-5p, hsa-miR-4516, hsa-miR-4742-5p, hsa-miR-4793-3p, hsa-miR-383-3p, hsa-miR-542-3p, hsa-miR-7703,
hsa-miR-130b-5p, hsa-miR-6736-5p, hsa-miR-4768-3p, hsa-miR-4722-5p, hsa-miR-6873-3p, hsa-miR-508-5p, hsa-miR-593-3p, hsa-miR-6742-3p, hsa-miR-6895-3p, hsa-miR-2278, hsa-miR-7977, hsa-miR-4701-3p
